GO term: MDA-5 signaling pathway
Species: Gallus gallus
Database: Gene Ontology annotations
Description: The series of molecular signals initiated by the binding of dsRNA from another organism to the cytoplasmic pattern recognition receptor (PRR) MDA-5 (also known as IFIH1). MDA-5 detects RNA synthesized during viral replication or shed by non-viral pathogens, and triggers a signaling pathway to protect the host against infection, for example by inducing the expression of cytokines.
Identifier: GO:0039530
Synonyms: IFIH1 signaling pathway; MDA-5 signalling pathway; melanoma differentiation-associated gene 5 signaling pathway
Parent terms: is a cytoplasmic pattern recognition receptor signaling pathway
Aspect: biological process
Evidence codes: IBA biological aspect of ancestor; IEA electronic annotation

Genes annotated directly (1):
- IFIH1 (interferon induced with helicase C domain 1): involved in, IBA; IEA
